Organism: Escherichia coli K-12
Source: Gene Ontology annotations
Aspect: molecular function
Evidence codes: IEA electronic annotation

Genes annotated directly (1):
- uxaA: enables, IEA

GO term: altronate dehydratase activity
Catalysis of the reaction: D-altronate = 2-dehydro-3-deoxy-D-gluconate + H2O.
Identifier: GO:0008789
Parent terms: is a hydro-lyase activity
